FADS3 (Homo sapiens): relations recorded in curated interaction databases

FADS3 interacts with ALG13 (BioGRID) [PMID 33961781]; ALG14 (IntAct/BioGRID) [PMID 28514442, 33961781]; CALCOCO2 (BioGRID) [PMID 33545068]; CBARP (IntAct/BioGRID) [PMID 28514442, 33961781]; CDC42 (BioGRID) [PMID 31871319]; CXCR6 (BioGRID) [PMID 28514442]; DDX39A (BioGRID) [PMID 32393512]; DHRSX (IntAct/BioGRID) [PMID 32296183]; DHX16 (IntAct/BioGRID) [PMID 28514442]; ERICH5 (IntAct/BioGRID) [PMID 28514442, 33961781]; FADS2 (BioGRID) [PMID 33961781]; FAM241B (IntAct/BioGRID) [PMID 28514442]; FFAR1 (BioGRID) [PMID 33961781]; FNDC3A (IntAct/BioGRID) [PMID 28514442, 33961781]; GPR182 (BioGRID) [PMID 33961781]; HARS2 (BioGRID) [PMID 33961781]; IKBIP (IntAct/BioGRID) [PMID 28514442]; LPAR2 (BioGRID) [PMID 33961781]; LRRC8A (IntAct/BioGRID) [PMID 28514442, 33961781]; MAX (BIND) [PMID 12808131]; MFAP3 (IntAct/BioGRID) [PMID 28514442, 33961781]; MFSD4A (BioGRID) [PMID 33961781]; MYC (BIND) [PMID 12808131]; NAGPA (IntAct/BioGRID) [PMID 28514442, 33961781]; NEMF (IntAct/BioGRID) [PMID 28514442].
FADS3 interacts with NPLOC4 (IntAct/BioGRID) [PMID 28514442]; ONECUT1 (BIND) [PMID 14988562]; OR10H2 (BioGRID) [PMID 33961781]; PDE2A (BioGRID) [PMID 33087821]; PEX7 (BioGRID) [PMID 33961781]; PGRMC2 (BioGRID) [PMID 33961781]; PRKN (BioGRID) [PMID 35256949]; RAC2 (BioGRID) [PMID 31871319]; RNF4 (BioGRID) [PMID 29180619]; SAR1B (BioGRID) [PMID 33961781]; TAX1BP1 (BioGRID) [PMID 33545068]; TMEM186 (IntAct/BioGRID) [PMID 28514442, 33961781]; TRIM67 (BioGRID) [PMID 36215168]; UBB (IntAct/BioGRID) [PMID 28514442, 33961781]; UPF3B (IntAct/BioGRID) [PMID 28514442]; YTHDF1 (IntAct/BioGRID) [PMID 28514442, 33961781]; ZGPAT (IntAct/BioGRID) [PMID 28514442].